Organism: Homo sapiens
Source: miEAA, miRTarBase mature

microRNAs (6):
- hsa-miR-1301-3p
- hsa-miR-21-5p
- hsa-miR-222-3p
- hsa-miR-34a-5p
- hsa-miR-548d-3p
- hsa-miR-877-3p

microRNA set: TP53BP2
